Gene list: acyl
Organism: Homo sapiens
Source: Harmonizome dataset GeneRIF Biological Term Annotations
Set type: biological term
Association: gene-biological term associations from literature-supported statements describing functions of genes
Measurement: association by literature curation

Genes (38):
- UGT2B7 (UDP glucuronosyltransferase family 2 member B7)
- BID (BH3 interacting domain death agonist)
- STAT3 (signal transducer and activator of transcription 3)
- CYP2C8 (cytochrome P450 family 2 subfamily C member 8)
- TLR4 (toll like receptor 4)
- HINT1 (histidine triad nucleotide binding protein 1)
- CAPN1 (calpain 1)
- CERT1 (ceramide transporter 1)
- DGKE (diacylglycerol kinase epsilon)
- RBX1 (ring-box 1)
- CES1 (carboxylesterase 1)
- MECR (mitochondrial trans-2-enoyl-CoA reductase)
- APOE (apolipoprotein E)
- TLR2 (toll like receptor 2)
- PNPLA4 (patatin like domain 4, phospholipase and triacylglycerol lipase)
- TRPV1 (transient receptor potential cation channel subfamily V member 1)
- ACYP1 (acylphosphatase 1)
- PTGS2 (prostaglandin-endoperoxide synthase 2)
- DNAJC19 (DnaJ heat shock protein family (Hsp40) member C19)
- DBI (diazepam binding inhibitor, acyl-CoA binding protein)
- NFKB1 (nuclear factor kappa B subunit 1)
- DDB1 (damage specific DNA binding protein 1)
- GHRL (ghrelin and obestatin prepropeptide)
- CA2 (carbonic anhydrase 2)
- UGT1A9 (UDP glucuronosyltransferase family 1 member A9)
- SIRT6 (sirtuin 6)
- LY96 (lymphocyte antigen 96)
- STARD10 (StAR related lipid transfer domain containing 10)
- ECI1 (enoyl-CoA delta isomerase 1)
- SNCA (synuclein alpha)
- SCARB1 (scavenger receptor class B member 1)
- TNF (tumor necrosis factor)
- ABCC2 (ATP binding cassette subfamily C member 2)
- KCNJ11 (potassium inwardly rectifying channel subfamily J member 11)
- LEP (leptin)
- UGT1A8 (UDP glucuronosyltransferase family 1 member A8)
- LDLR (low density lipoprotein receptor)
- LPCAT3 (lysophosphatidylcholine acyltransferase 3)
